hypermyelination
Mus musculus, Mouse Genome Informatics, Mammalian Phenotype annotations of single-gene genotypes

increased myelin formation in a myelin sheath over all or part of an axon or fiber tract, usually resulting in a thicker myelin sheath

Identifier: MP:0010050
Synonyms: increased myelination
Parent terms: is a abnormal myelination

Genes whose perturbation gives this phenotype (8):
- Akr1c14 (aldo-keto reductase family 1, member C14): Akr1c14<tm1.1Penn>/Akr1c14<tm1.1Penn> PMID:34400844
- Ccr10 (C-C motif chemokine receptor 10): Ccr10/Cntnap1<tm1Bhat>/Ccr10/Cntnap1<tm1Bhat> PMID:11395000
- Chd7 (chromodomain helicase DNA binding protein 7): Chd7<Gt(S20-7E1)Sor>/Chd7<+> PMID:36288662
- Cntnap1 (contactin associated protein-like 1): Ccr10/Cntnap1<tm1Bhat>/Ccr10/Cntnap1<tm1Bhat> PMID:11395000; Cntnap1<tm1Bhat>/Cntnap1<tm1Bhat> PMID:16551741
- Csf1r (colony stimulating factor 1 receptor): Csf1r<tm1Ers>/Csf1r<+> PMID:25497733
- Ddit4 (DNA-damage-inducible transcript 4): Ddit4<tm1Fein>/Ddit4<tm1Fein> PMID:24048858
- Epb41l3 (erythrocyte membrane protein band 4.1 like 3): Epb41l3<tm1.1Jglt>/Epb41l3<tm1.1Jglt> PMID:21966409
- Susd4 (sushi domain containing 4): Susd4<tm1Lex>/Susd4<tm1Lex> PMID:32179479
